primary hyperoxaluria type 2
Saccharomyces cerevisiae S288C, Alliance of Genome Resources disease annotations

A primary hyperoxaluria characterized by elevated urinary excretion of oxalate and L-glycerate, recurrent nephrolithiasis and nephrocalcinosis, and end-stage renal disease that has material basis in homozygous or compound heterozygous mutation in the GRHPR gene on chromosome 9p13.2.

Identifier: DOID:0111671
Synonyms: D-glycerate dehydrogenase deficiency; glyceric aciduria; glyoxylate reductase-hydroxypyruvate reductase deficiency; HP2; L-glyceric aciduria; oxalosis 2
Parent terms: is a primary hyperoxaluria
Evidence codes: IEA electronic annotation

Associated genes (1):
- GOR1 (glyoxylate reductase): implicated via orthology, IEA based on GRHPR (Hsa), Grhpr (Mmu)
